ISOPROPAMIDE
Homo sapiens, Probes & Drugs

Targets (9):
- CHRM3 (cholinergic receptor muscarinic 3): antagonist; biochemical pActivity 8.25; drug target
- CHRM1 (cholinergic receptor muscarinic 1): biochemical pActivity 7.89
- CHRM2 (cholinergic receptor muscarinic 2): biochemical pActivity 7.92; cellular pActivity 8.0
- CYP2D6 (cytochrome P450 family 2 subfamily D member 6 (gene/pseudogene)): biochemical pActivity 5.4
- KDM4E (lysine demethylase 4E): biochemical pActivity 4.65
- CTDSP1 (CTD small phosphatase 1): biochemical pActivity 5.49
- CHRM4 (cholinergic receptor muscarinic 4): antagonist
- KCNH2 (potassium voltage-gated channel subfamily H member 2): biochemical pActivity 5.48
- LMNA (lamin A/C): biochemical pActivity 5.45
